positive regulation of 1-phosphatidyl-1D-myo-inositol 4,5-bisphosphate biosynthetic process
Gallus gallus, Gene Ontology annotations

Any process that activates or increases the frequency, rate or extent of 1-phosphatidyl-1D-myo-inositol 4,5-bisphosphate biosynthetic process.

Identifier: GO:1902648
Synonyms: positive regulation of 1-phosphatidyl-1D-myo-inositol 4,5-bisphosphate anabolism; positive regulation of 1-phosphatidyl-1D-myo-inositol 4,5-bisphosphate biosynthesis; positive regulation of 1-phosphatidyl-1D-myo-inositol 4,5-bisphosphate formation; positive regulation of 1-phosphatidyl-1D-myo-inositol 4,5-bisphosphate synthesis; up regulation of 1-phosphatidyl-1D-myo-inositol 4,5-bisphosphate anabolism; up regulation of 1-phosphatidyl-1D-myo-inositol 4,5-bisphosphate biosynthesis
Parent terms: is a positive regulation of phospholipid biosynthetic process; is a regulation of 1-phosphatidyl-1D-myo-inositol 4,5-bisphosphate biosynthetic process
Regulates: positively regulates 1-phosphatidyl-1D-myo-inositol 4,5-bisphosphate biosynthetic process
Aspect: biological process
Evidence codes: IEA electronic annotation

Genes annotated directly: involved in, IEA (4):
DGKH, PITPNM1, PITPNM2, PLCH2
